Relations of Homo sapiens PLAT in curated interaction databases, through Pathway Commons

PLAT interacts with ANXA2 (BioGRID/HPRD) [PMID 12468550]; APP (BioGRID) [PMID 18925455]; CA9 (BioGRID) [PMID 28692057]; CALR (BioGRID/HPRD) [PMID 9359841]; CANX (BioGRID) [PMID 35271311]; CCL3L1 (BioGRID) [PMID 33961781]; CCL3L3 (BioGRID) [PMID 33961781]; CKAP4 (HPRD) [PMID 12913003]; CLEC3B (BioGRID/HPRD) [PMID 12694198]; DCN (BioGRID) [PMID 26186194]; DEFA1 (IntAct/BioGRID) [PMID 28514442, 33961781]; DEFA1B (IntAct/BioGRID) [PMID 28514442, 33961781]; F10 (BioGRID/HPRD) [PMID 11371191]; F2 (BioGRID) [PMID 10543954]; FBXO2 (BioGRID) [PMID 33961781]; FBXO6 (BioGRID) [PMID 32409323]; FGA (BioGRID/HPRD) [PMID 3088041, 11170397]; FGL1 (IntAct/BioGRID) [PMID 26186194, 28514442, 33961781]; FN1 (BioGRID) [PMID 8360181]; GRIN1 (HPRD) [PMID 15448144]; HMGB1 (BioGRID/HPRD) [PMID 1909331, 8366113]; HPN (BioGRID) [PMID 33961781]; IFNA14 (BioGRID) [PMID 26186194, 33961781]; IGFBP1 (IntAct/BioGRID) [PMID 28514442, 33961781]; IGFL3 (BioGRID) [PMID 33961781].
PLAT interacts with KRT8 (BioGRID/HPRD) [PMID 9988531]; LAMA1 (BioGRID/HPRD) [PMID 8360181]; LAMA3 (BioGRID/HPRD) [PMID 10956663]; LMBR1L (BioGRID) [PMID 31073040]; LRP1 (BioGRID/HPRD) [PMID 1502153, 10632583]; LRP1B (HPRD) [PMID 11384978]; MAPK1 (HPRD) [PMID 15861134]; MAPK3 (HPRD) [PMID 15861134]; MSMB (BioGRID) [PMID 33961781]; MTDH (BioGRID) [PMID 22199357]; MYC (BioGRID) [PMID 35013218]; MYCN (BioGRID) [PMID 35013218]; NOTCH2 (BioGRID) [PMID 33961781]; P2RY14 (BIND) [PMID 8613982]; PDGFC (BioGRID) [PMID 22035541]; PDGFRA (BioGRID) [PMID 33961781]; PLA2G10 (IntAct/BioGRID) [PMID 28514442, 33961781]; PLAU (BioGRID/HPRD) [PMID 7721771]; PLG (HPRD) [PMID 11928826]; POT1 (BioGRID) [PMID 20811636]; PTPRK (BioGRID) [PMID 26186194]; SERPINA10 (IntAct/BioGRID) [PMID 28514442, 33961781]; SERPINA5 (BioGRID/HPRD) [PMID 2551064]; SERPINB2 (IntAct/BioGRID) [PMID 28514442, 33961781]; SERPINB6 (IntAct/BioGRID) [PMID 28514442, 33961781].
PLAT interacts with SERPINE1 (IntAct/BioGRID/HPRD) [PMID 2110366, 22449964]; SERPINE2 (IntAct/BioGRID) [PMID 28514442]; SERPINF2 (BioGRID) [PMID 33961781]; SERPING1 (IntAct/BioGRID/HPRD) [PMID 7586269, 28514442, 33961781]; SERPINI1 (BioGRID/HPRD) [PMID 12354288]; SLURP1 (BioGRID) [PMID 33961781]; SPARC (HPRD) [PMID 2745554]; ST14 (BioGRID) [PMID 33961781]; TERF2 (BioGRID) [PMID 20811636]; TMEM25 (IntAct/BioGRID) [PMID 26186194, 28514442, 33961781]; TMPRSS13 (BioGRID) [PMID 33961781]; VDAC1 (BioGRID) [PMID 23161549].
PLAT is in a complex with SERPINE1 (IntAct) [PMID 14681455, 26324706].